MP:0005018 decreased T cell number
Mus musculus, Enrichr library MGI Mammalian Phenotype 2017

Set type: genes associated with a phenotype

Genes (153):
Rag1, Itga6, Sgms1, Rhoh, Mertk, Tespa1, Alg13, Rassf2, Cog6, Ccl19, Xbp1, Mcf2l, Ccr7, Cycs, Rnf8, Hax1, Pou2af1, Hrh1, Ptpn2, Sytl1, Traf3ip3, Trbv14, Pcsk1, Spns2, Mgat2,
Tcirg1, Relb, Stk4, Pgm3, Jak3, Grap2, Sharpin, Aldh2, Tnfrsf1b, Igh-J, Pla2g10, Spi1, Zscan10, Irf2, Ptprc, Myc, Elk4, Atp11c, Tcf7, Was, Rag2, Ppp3cb, Gmds, Nkx2-3, Rasa3,
Zbtb1, Foxp3, Cd79a, Dck, Sema5b, Lat, Bcl2, Prkab1, Prss50, Ets1, Tnf, Dkc1, Asxl1, Prkdc, Parvb, Lta, H2ax, Brpf1, Sirpa, Galnt1, Ccr9, Il23a, Ruvbl2, Lyn, Il7r,
Apc, Rras2, Arhgdib, Scmh1, Zap70, Sema4d, Themis, Ptcra, Hr, Lbr, Arhgef4, Lrfn2, Lama2, Rorc, Rad50, Cd4, Itgae, Tapbp, Arhgdia, Il1r1, Cd47, Gfi1, Ifnlr1, Nfe2l2, Flt3,
Dock8, Nbn, Abl1, Mdm2, Sppl2a, Bcl11a, Notch1, Coro1a, Xrcc6, Atm, Fbxo7, Def6, Sgpl1, Foxn1, Kmt2e, Lcp2, Itga4, Shcbp1, Il7, SERF1A, Chst3, Siae, Clpp, Ada, Trp53bp1,
Gimap6, ZNF565, Ifitm1, Il6, Lck, Mapk3, Gper1, Mrc1, Dock2, Rigi, Tcrd, Mefv, C9ORF142, Wrnip1, Kitl, Tcrb, Prkch, Zeb1, Acp2, Havcr2, Diaph1, Fyn, Cxcr4, Arid4a, Cyp27b1,
Vav1, Ncaph2, Il2rg
